PMC10328386-DataSheet 1.pdf-1-MAP2K4 MAP2K4
Homo sapiens, Enrichr library Rummagene kinases

Study: PMC10328386
Set type: gene sets mined from supplementary tables of open-access papers
Resource: https://rummagene.com/

Genes (39):
BORCS8-MEF2B, MBD1, MEF2B, MORC4, MTOR, MYD88, NCOR1, NKX2-1, NSD1, ODAM, OTUD7A, PDCD2L, PIK3CD, PIM1, PMS1, PPP2R1A, PREX2, QKI, RAD1, RASA1, RNF43, RPS15, RPTOR, SDHB, SEPTIN12,
SLC1A3, SLX4, SOS1, STAT6, SUFU, TAF1, TAF1L, TFE3, TP63, TRAF7, VEGFA, XRCC1, XRCC6, ZFHX3
